Relations of Homo sapiens KRTAP19-5 in curated interaction databases, through Pathway Commons

KRTAP19-5 interacts with ANKHD1 (BioGRID) [PMID 32296183]; APOBEC1 (IntAct/BioGRID) [PMID 32296183]; ARID5A (IntAct/BioGRID) [PMID 32296183]; ATN1 (IntAct/BioGRID) [PMID 32296183, 32814053]; ATOSB (IntAct/BioGRID) [PMID 32296183]; ATPAF2 (IntAct/BioGRID) [PMID 32296183]; BHLHE40 (IntAct/BioGRID) [PMID 32296183]; C11orf16 (BioGRID) [PMID 32296183]; CAMK2A (IntAct/BioGRID) [PMID 32296183]; CAMK2B (IntAct/BioGRID) [PMID 25416956]; CATSPER1 (IntAct/BioGRID) [PMID 32296183]; CCDC17 (IntAct/BioGRID) [PMID 32296183]; CDC20 (IntAct/BioGRID) [PMID 17353931]; CELF5 (IntAct/BioGRID) [PMID 32296183]; CHRD (IntAct/BioGRID) [PMID 32296183]; COL8A1 (IntAct/BioGRID) [PMID 32296183]; CRACR2A (IntAct/BioGRID) [PMID 32296183]; CREB5 (IntAct/BioGRID) [PMID 32296183]; CRYAA (IntAct) [PMID 32814053]; CRYAB (IntAct/BioGRID) [PMID 25416956]; CYSRT1 (IntAct/BioGRID) [PMID 32296183]; DAB1 (IntAct/BioGRID) [PMID 25416956]; DAZAP2 (IntAct/BioGRID) [PMID 25416956, 32296183]; DMRT3 (IntAct/BioGRID) [PMID 32296183]; DMRTB1 (IntAct/BioGRID) [PMID 32296183].
KRTAP19-5 interacts with DNM2 (IntAct) [PMID 32814053]; EFEMP2 (IntAct/BioGRID) [PMID 32296183]; ENKD1 (IntAct/BioGRID) [PMID 32296183]; ESRP1 (IntAct/BioGRID) [PMID 32296183]; EVX2 (IntAct/BioGRID) [PMID 32296183]; FAM168A (IntAct/BioGRID) [PMID 32296183]; FGFR3 (IntAct) [PMID 32814053]; FOS (IntAct) [PMID 32814053]; GLIS2 (IntAct/BioGRID) [PMID 32296183]; GLYCTK (IntAct/BioGRID) [PMID 32296183]; GPANK1 (IntAct/BioGRID) [PMID 32296183]; GRB2 (IntAct) [PMID 32814053]; GRINA (IntAct/BioGRID) [PMID 32296183]; GSN (IntAct) [PMID 32814053]; GUCD1 (IntAct/BioGRID) [PMID 32296183]; HAPLN2 (IntAct/BioGRID) [PMID 32296183]; HGS (IntAct/BioGRID) [PMID 32296183]; HOXB9 (IntAct/BioGRID) [PMID 32296183]; HYPK (BioGRID) [PMID 32296183]; INCA1 (IntAct/BioGRID) [PMID 32296183]; KIFC3 (IntAct/BioGRID) [PMID 32296183]; KLK6 (IntAct) [PMID 32814053]; KPRP (IntAct/BioGRID) [PMID 32296183]; KRT34 (IntAct/BioGRID) [PMID 32296183]; KRTAP12-4 (IntAct/BioGRID) [PMID 32296183].
KRTAP19-5 interacts with KRTAP15-1 (IntAct/BioGRID) [PMID 32296183]; KRTAP6-2 (IntAct/BioGRID) [PMID 32296183]; KRTAP6-3 (BioGRID) [PMID 32296183]; KRTAP8-1 (IntAct/BioGRID) [PMID 32296183]; MAGED1 (IntAct/BioGRID) [PMID 25416956, 32296183, 32814053]; MAPK1IP1L (IntAct/BioGRID) [PMID 32296183]; MGAT5B (BioGRID) [PMID 25416956]; MYOZ3 (IntAct/BioGRID) [PMID 32296183]; MYPOP (IntAct/BioGRID) [PMID 32296183]; OIP5 (IntAct/BioGRID) [PMID 32296183]; OLIG3 (IntAct/BioGRID) [PMID 32296183]; OXER1 (IntAct/BioGRID) [PMID 32296183]; P4HA3 (IntAct/BioGRID) [PMID 32296183]; PATZ1 (IntAct/BioGRID) [PMID 32296183]; PITX1 (IntAct/BioGRID) [PMID 32296183]; PITX2 (IntAct/BioGRID) [PMID 32296183]; PLSCR4 (IntAct/BioGRID) [PMID 32296183]; POU2AF1 (IntAct/BioGRID) [PMID 32296183]; PPP1R16A (IntAct/BioGRID) [PMID 32296183]; PRKAG3 (IntAct/BioGRID) [PMID 32296183]; PRPF31 (IntAct/BioGRID) [PMID 32296183]; PRR13 (IntAct/BioGRID) [PMID 32296183]; PRR20A (BioGRID) [PMID 32296183]; PRR20B (BioGRID) [PMID 32296183]; PRR20C (BioGRID) [PMID 32296183].
KRTAP19-5 interacts with PRR20D (IntAct/BioGRID) [PMID 32296183]; PRR20E (BioGRID) [PMID 32296183]; PSMA3 (IntAct/BioGRID) [PMID 25416956]; PSMB2 (IntAct/BioGRID) [PMID 32296183]; PSMB4 (IntAct/BioGRID) [PMID 32296183]; RBPMS (IntAct/BioGRID) [PMID 25416956, 32296183]; RBPMS2 (IntAct/BioGRID) [PMID 32296183]; RHOXF2 (IntAct/BioGRID) [PMID 25416956, 32296183]; RNF38 (IntAct/BioGRID) [PMID 32296183]; RNF44 (IntAct/BioGRID) [PMID 32296183]; RTP5 (IntAct/BioGRID) [PMID 32296183]; RUSC1 (IntAct/BioGRID) [PMID 32296183]; SAXO4 (IntAct/BioGRID) [PMID 32296183]; SEMA3B (IntAct/BioGRID) [PMID 32296183]; SMN1 (IntAct) [PMID 32814053]; SMN2 (IntAct) [PMID 32814053]; SNRPC (IntAct/BioGRID) [PMID 32296183]; SOHLH1 (IntAct/BioGRID) [PMID 32296183]; SPMIP6 (IntAct/BioGRID) [PMID 32296183]; SPMIP9 (IntAct/BioGRID) [PMID 32296183]; TCF7L2 (IntAct/BioGRID) [PMID 32296183]; TEKT3 (IntAct/BioGRID) [PMID 32296183]; TLE5 (IntAct/BioGRID) [PMID 32296183]; TNIP1 (IntAct/BioGRID) [PMID 32296183]; TSPYL6 (IntAct/BioGRID) [PMID 32296183].
KRTAP19-5 interacts with UBQLN2 (IntAct/BioGRID) [PMID 32296183]; VAC14 (IntAct/BioGRID) [PMID 25416956, 32296183]; VEZF1 (IntAct/BioGRID) [PMID 32296183]; VPS37C (IntAct/BioGRID) [PMID 32296183]; YWHAG (IntAct) [PMID 17353931]; ZBTB32 (IntAct/BioGRID) [PMID 32296183]; ZIC1 (IntAct/BioGRID) [PMID 32296183]; ZNF414 (IntAct/BioGRID) [PMID 32296183].